CD86 messenger RNA (CD86 mRNA)
Therapeutic Target Database, literature-reported target

Gene: CD86
Synonyms: T-lymphocyte activation antigen CD86 (mRNA); FUN-1 (mRNA); CTLA-4 counter-receptor B7.2 (mRNA); CD86 (mRNA); CD28LG2 (mRNA); BU63 (mRNA); B70 (mRNA); Activation B7-2 antigen (mRNA)
Class: mRNA target
Function: May play a critical role in the early events of T-cell activation and costimulation of naive T-cells, such as deciding between immunity and anergy that is made by T-cells within 24 hours after activation. Isoform 2 interferes with the formation of CD86 clusters, and thus acts as a negative regulator of T-cell activation. Receptor involved in the costimulatory signal essential for T-lymphocyte proliferation and interleukin-2 production, by binding CD28 or CTLA-4.

Drugs by highest clinical status
Investigative: ISIS 9133; ISIS 9139; ISIS 10373; ISIS 113131
